GO term: formation of translation preinitiation complex
Species: Caenorhabditis elegans
Database: Gene Ontology annotations
Description: The joining of the small ribosomal subunit, ternary complex, and mRNA.
Identifier: GO:0001731
Synonyms: formation of translation pre-initiation complex; translation preinitiation complex assembly
Parent terms: is a protein-RNA complex assembly; part of cytoplasmic translational initiation
Aspect: biological process
Evidence codes: IBA biological aspect of ancestor; IEA electronic annotation

Genes annotated directly (3):
- eif-2beta (Eukaryotic translation initiation factor 2 subunit 2): involved in, IBA
- eif-2D (SUI1 domain-containing protein): involved in, IEA; IBA
- eif-2gamma (protein-synthesizing GTPase): involved in, IBA
